# pethidine

Organism: Homo sapiens
Source: DrugCentral

Targets (6):
- KCNH2 (potassium voltage-gated channel subfamily H member 2): pIC50 6.49; ion channel
- GRIN3A (glutamate ionotropic receptor NMDA type subunit 3A): ion channel
- SLC6A3 (solute carrier family 6 member 3): transporter
- SLC22A1 (solute carrier family 22 member 1): pIC50 4.65; transporter
- OPRM1 (opioid receptor mu 1): agonist; mechanism of action; pKi 6.04; gpcr
- OPRK1 (opioid receptor kappa 1): pKi 5.625; gpcr
